ZCCHC10 (Homo sapiens): relations recorded in curated interaction databases

ZCCHC10 interacts with AGAP1 (BioGRID) [PMID 33961781]; AGAP3 (BioGRID) [PMID 33961781]; AGTPBP1 (BioGRID) [PMID 33961781]; AKAP17A (BioGRID) [PMID 33961781]; ANKRD36B (IntAct/BioGRID) [PMID 32296183]; AP1B1 (BioGRID) [PMID 33961781]; AP2A1 (BioGRID) [PMID 33961781]; AP2A2 (BioGRID) [PMID 33961781]; AP2M1 (BioGRID) [PMID 33961781]; AP2S1 (BioGRID) [PMID 33961781]; AP3D1 (BioGRID) [PMID 33961781]; APEX1 (BioGRID) [PMID 28986522]; AQR (BioGRID) [PMID 33961781]; ARGLU1 (IntAct/BioGRID) [PMID 22365833, 30698747]; ASPM (BioGRID) [PMID 33961781]; BBX (BioGRID) [PMID 33961781]; BCORL1 (BioGRID) [PMID 33961781]; BEND7 (IntAct/BioGRID) [PMID 25416956]; BICRA (BioGRID) [PMID 33961781]; BICRAL (BioGRID) [PMID 33961781]; BRD7 (BioGRID) [PMID 30940648, 33961781]; BRD9 (BioGRID) [PMID 33961781]; C1orf226 (BioGRID) [PMID 33961781]; C2CD5 (BioGRID) [PMID 33961781]; CABIN1 (BioGRID) [PMID 33961781].
ZCCHC10 interacts with CABLES1 (BioGRID) [PMID 33961781]; CACTIN (BioGRID) [PMID 33961781]; CAMKV (IntAct/BioGRID) [PMID 32707033]; CAVIN1 (IntAct/BioGRID) [PMID 32296183, 33961781]; CBY1 (BioGRID) [PMID 33961781]; CCDC12 (BioGRID) [PMID 33961781]; CCL1 (IntAct) [PMID 33179750]; CDC40 (BioGRID) [PMID 33961781]; CDC5L (BioGRID) [PMID 33961781]; CDK12 (BioGRID) [PMID 33961781]; CEP63 (IntAct/BioGRID) [PMID 25416956]; CEP70 (IntAct/BioGRID) [PMID 25416956, 31515488]; CHD6 (BioGRID) [PMID 33961781]; CIBAR1 (BioGRID) [PMID 33961781]; CLCN2 (IntAct/BioGRID) [PMID 26496610]; CLEC16A (BioGRID) [PMID 36538041]; CLK2 (BioGRID) [PMID 33961781]; CMAS (BioGRID) [PMID 33961781]; COIL (IntAct/BioGRID) [PMID 25416956]; CPSF6 (BioGRID) [PMID 35271311]; CRNKL1 (BioGRID) [PMID 33961781]; CSNK1E (BioGRID) [PMID 33961781]; CSNK2A1 (BioGRID) [PMID 33961781]; CTNNBL1 (IntAct/BioGRID) [PMID 22365833]; DAB1 (IntAct/BioGRID) [PMID 25416956].
ZCCHC10 interacts with DACH1 (IntAct/BioGRID) [PMID 25416956, 33961781]; DAXX (BioGRID) [PMID 33961781]; DDX24 (BioGRID) [PMID 33961781]; DDX60L (BioGRID) [PMID 33961781]; DHX35 (BioGRID) [PMID 33961781]; DHX8 (IntAct/BioGRID) [PMID 22365833, 33961781]; DPPA2 (IntAct/BioGRID/HPRD) [PMID 16189514]; DYNC2I1 (BioGRID) [PMID 33961781]; DZIP1 (BioGRID) [PMID 33961781]; DZIP3 (IntAct/BioGRID) [PMID 25416956, 29892012, 31515488]; EAPP (BioGRID) [PMID 33961781]; EEF1A1 (IntAct/BioGRID/HPRD) [PMID 16169070]; ELOA2 (IntAct/BioGRID) [PMID 25416956]; EPB41 (IntAct/BioGRID) [PMID 25416956]; EPB41L1 (BioGRID) [PMID 33961781]; EPB41L3 (BioGRID) [PMID 33961781]; EPB41L4B (BioGRID) [PMID 33961781]; EPB41L5 (BioGRID) [PMID 33961781]; EPS15 (BioGRID) [PMID 33961781]; EPS15L1 (BioGRID) [PMID 33961781]; ERCC3 (BioGRID) [PMID 33961781]; ESR2 (BioGRID) [PMID 29509190]; EXOG (BioGRID) [PMID 33961781]; EZH2 (BioGRID) [PMID 27634302]; FAM9B (IntAct/BioGRID) [PMID 25416956].
ZCCHC10 interacts with FIBP (BioGRID) [PMID 33961781]; FRA10AC1 (IntAct/BioGRID) [PMID 22365833]; GALNT3 (BioGRID) [PMID 33961781]; GKAP1 (IntAct/BioGRID) [PMID 32296183]; GPATCH1 (BioGRID) [PMID 33961781]; GTF3C1 (BioGRID) [PMID 33961781]; GTF3C2 (BioGRID) [PMID 33961781]; GTF3C3 (BioGRID) [PMID 33961781]; GTF3C6 (BioGRID) [PMID 33961781]; H2BC21 (IntAct/BioGRID) [PMID 30021884]; HADHB (BioGRID) [PMID 33961781]; HERC2 (BioGRID) [PMID 33961781]; HIRA (BioGRID) [PMID 33961781]; HMGXB4 (IntAct/BioGRID) [PMID 32296183]; IK (IntAct/BioGRID) [PMID 22365833]; INO80E (BioGRID) [PMID 33961781]; ISY1 (BioGRID) [PMID 33961781]; JMJD6 (BioGRID) [PMID 33961781]; JPH1 (BioGRID) [PMID 33961781]; KANSL2 (BioGRID) [PMID 33961781]; KCTD6 (IntAct/BioGRID) [PMID 25416956]; KPNA3 (IntAct/BioGRID) [PMID 25416956]; LNX1 (IntAct/BioGRID) [PMID 25416956]; LUC7L2 (IntAct/BioGRID/HPRD) [PMID 16169070]; MAB21L3 (IntAct/BioGRID) [PMID 32296183].
ZCCHC10 interacts with MAP4K4 (BioGRID) [PMID 32640226]; MCRS1 (IntAct/BioGRID) [PMID 32296183, 33961781]; MED14 (BioGRID) [PMID 33961781]; MED17 (BioGRID) [PMID 33961781]; MED19 (IntAct) [PMID 15175163]; MED22 (BioGRID) [PMID 33961781]; MED26 (BioGRID) [PMID 33961781]; MED27 (BioGRID) [PMID 33961781]; MED29 (BioGRID) [PMID 33961781]; MED4 (BioGRID) [PMID 33961781]; MED6 (BioGRID) [PMID 33961781]; MED8 (BioGRID) [PMID 33961781]; MEOX1 (IntAct/BioGRID) [PMID 32296183]; MICU1 (BioGRID) [PMID 33961781]; MICU2 (BioGRID) [PMID 33961781]; MINK1 (BioGRID) [PMID 32640226, 33961781]; MYO10 (BioGRID) [PMID 33961781]; MYO5A (BioGRID) [PMID 33961781]; MYO9B (BioGRID) [PMID 33961781]; NBR1 (BioGRID) [PMID 33961781]; NEURL4 (IntAct/BioGRID) [PMID 29426014, 33961781]; NF2 (IntAct) [PMID 28514442]; NFKBIL1 (BioGRID) [PMID 33961781]; NKAP (BioGRID) [PMID 33961781]; NKAPD1 (BioGRID) [PMID 33961781].
ZCCHC10 interacts with NKTR (BioGRID) [PMID 33961781]; NOPCHAP1 (BioGRID) [PMID 33961781]; NOS1AP (BioGRID) [PMID 33961781]; NR2C2 (BioGRID) [PMID 30463901]; NUDT14 (IntAct/BioGRID) [PMID 25416956]; NUFIP1 (BioGRID) [PMID 33961781]; NUMB (BioGRID) [PMID 33961781]; PAXX (BioGRID) [PMID 33961781]; PCBP1 (IntAct/BioGRID) [PMID 22365833]; PIN1 (IntAct/BioGRID/HPRD) [PMID 16169070]; PIP4K2A (BioGRID) [PMID 33961781]; PIP4K2B (BioGRID) [PMID 33961781]; PIP4K2C (BioGRID) [PMID 33961781]; PLCD3 (BioGRID) [PMID 33961781]; PLD1 (BioGRID) [PMID 33961781]; PLD2 (BioGRID) [PMID 33961781]; PLEKHG4 (BioGRID) [PMID 33961781]; PPIE (BioGRID) [PMID 33961781]; PPIG (IntAct/BioGRID) [PMID 22365833]; PRDM10 (BioGRID) [PMID 33961781]; PRP4K (BioGRID) [PMID 33961781]; PRPF3 (IntAct/BioGRID) [PMID 22365833]; PRPF38A (IntAct/BioGRID) [PMID 22365833]; PRPF40A (IntAct/BioGRID) [PMID 22365833, 33961781]; PRR13 (IntAct/BioGRID) [PMID 25416956, 31515488].
ZCCHC10 interacts with PSME3 (IntAct/BioGRID/HPRD) [PMID 16189514, 25416956, 32296183]; PTPN13 (BioGRID) [PMID 33961781]; PTPN3 (IntAct/BioGRID) [PMID 25416956]; RAB11FIP5 (BioGRID) [PMID 33961781]; RAB1B (IntAct) [PMID 29433439]; RBBP6 (BioGRID) [PMID 33961781]; RBM25 (BioGRID) [PMID 33961781]; RBM39 (IntAct/BioGRID) [PMID 22365833, 25416956]; REXO5 (BioGRID) [PMID 33961781]; RPL22 (IntAct/BioGRID) [PMID 32296183]; RSBN1 (BioGRID) [PMID 33961781]; RSBN1L (BioGRID) [PMID 33961781]; SART1 (IntAct/BioGRID) [PMID 22365833]; SCML1 (BioGRID) [PMID 33961781]; SDCBP (IntAct/BioGRID) [PMID 25416956]; SDCBP2 (IntAct/BioGRID) [PMID 25416956, 31515488]; SENP7 (BioGRID) [PMID 33961781]; SF3B2 (IntAct/BioGRID) [PMID 22365833]; SF3B4 (IntAct/BioGRID) [PMID 25416956]; SFMBT1 (IntAct/BioGRID) [PMID 25416956, 32296183]; SFSWAP (BioGRID) [PMID 33961781]; SIAH1 (IntAct/BioGRID) [PMID 25416956]; SIN3A (BioGRID) [PMID 33961781]; SLIT2 (BioGRID) [PMID 33961781]; SLU7 (IntAct/BioGRID) [PMID 22365833].
ZCCHC10 interacts with SMARCA2 (BioGRID) [PMID 33961781]; SMARCD1 (BioGRID) [PMID 33961781]; SNIP1 (IntAct/BioGRID) [PMID 22365833]; SNRPD2 (IntAct/BioGRID) [PMID 22365833]; SNW1 (BioGRID) [PMID 33961781]; SNX33 (BioGRID) [PMID 33961781]; SON (BioGRID) [PMID 33961781]; SQSTM1 (BioGRID) [PMID 33961781]; SREK1 (BioGRID) [PMID 33961781]; SRRM1 (BioGRID) [PMID 33961781]; SRRM2 (BioGRID) [PMID 33961781]; SRSF11 (BioGRID) [PMID 33961781]; STAC3 (IntAct/BioGRID/HPRD) [PMID 16189514, 25416956, 32296183]; STON2 (BioGRID) [PMID 33961781]; STX11 (IntAct/BioGRID) [PMID 25416956]; SUDS3 (BioGRID) [PMID 33961781]; SULF1 (BioGRID) [PMID 33961781]; SULF2 (BioGRID) [PMID 33961781]; SYF2 (BioGRID) [PMID 33961781]; TAF1 (BioGRID) [PMID 33961781]; TAF10 (BioGRID) [PMID 33961781]; TAF11 (BioGRID) [PMID 33961781]; TAF12 (BioGRID) [PMID 33961781]; TAF1A (BioGRID) [PMID 33961781]; TAF1B (BioGRID) [PMID 33961781].
ZCCHC10 interacts with TAF1C (BioGRID) [PMID 33961781]; TAF2 (BioGRID) [PMID 33961781]; TAF3 (BioGRID) [PMID 33961781]; TAF4 (BioGRID) [PMID 33961781]; TAF5 (BioGRID) [PMID 33961781]; TAF6 (BioGRID) [PMID 33961781]; TAF7 (BioGRID) [PMID 33961781]; TAF8 (BioGRID) [PMID 33961781]; TAF9 (BioGRID) [PMID 33961781]; TAF9B (BioGRID) [PMID 33961781]; TFCP2 (IntAct/BioGRID) [PMID 25416956, 31515488]; TFIP11 (BioGRID) [PMID 33961781]; TFPT (BioGRID) [PMID 33961781]; THAP1 (IntAct/BioGRID/HPRD) [PMID 16189514, 25416956, 32296183]; TOPORS (BioGRID) [PMID 33961781]; TP53 (IntAct/BioGRID/HPRD) [PMID 16169070, 31138778]; TSPYL1 (BioGRID) [PMID 33961781]; TSPYL2 (BioGRID) [PMID 33961781]; TSSC4 (BioGRID) [PMID 33961781]; TTC3 (BioGRID) [PMID 33961781]; TXNDC9 (BioGRID) [PMID 33961781]; U2AF1 (IntAct/BioGRID) [PMID 22365833]; UBN1 (BioGRID) [PMID 33961781]; USP1 (BioGRID) [PMID 33961781]; USP42 (BioGRID) [PMID 33961781].
ZCCHC10 interacts with USP48 (BioGRID) [PMID 33961781]; VANGL1 (BioGRID) [PMID 33961781]; VANGL2 (BioGRID) [PMID 33961781]; WDR83 (BioGRID) [PMID 33961781]; XAB2 (BioGRID) [PMID 33961781]; ZBTB11 (BioGRID) [PMID 33961781]; ZBTB14 (IntAct/BioGRID) [PMID 25416956]; ZBTB8A (IntAct/BioGRID) [PMID 25416956]; ZCCHC17 (BioGRID) [PMID 33961781]; ZMYND8 (BioGRID) [PMID 33961781]; ZNF460 (BioGRID) [PMID 33961781]; ZNF687 (BioGRID) [PMID 33961781]; ZNHIT3 (BioGRID) [PMID 33961781].